Organism: Rattus norvegicus
Source: Gene Ontology annotations
Aspect: biological process
Evidence codes: ISO sequence orthology

Genes annotated directly (1):
- Acly (ATP citrate lyase): involved in, ISO

Further genes annotated to more specific terms (33):
- Mlycd (malonyl-CoA decarboxylase)
- Elovl7 (ELOVL fatty acid elongase 7)
- Pdhb (pyruvate dehydrogenase E1 subunit beta)
- Acss1
- Elovl1 (ELOVL fatty acid elongase 1)
- Mpc1 (mitochondrial pyruvate carrier 1)
- Dlst (dihydrolipoamide S-succinyltransferase)
- Elovl5 (ELOVL fatty acid elongase 5)
- Pdha1 (pyruvate dehydrogenase E1 subunit alpha 1)
- Acsl5
- Acsl4
- Elovl3 (ELOVL fatty acid elongase 3)
- Pcca (propionyl-CoA carboxylase subunit alpha)
- Acat1 (acetyl-CoA acetyltransferase 1)
- Acsl6
- Acacb (acetyl-CoA carboxylase beta)
- Ogdh (oxoglutarate dehydrogenase)
- Ppcs (phosphopantothenoylcysteine synthetase)
- Pdk4 (pyruvate dehydrogenase kinase 4)
- Pdha2 (pyruvate dehydrogenase E1 subunit alpha 2)
- Elovl4 (ELOVL fatty acid elongase 4)
- Dip2a (Dip2 acetate--CoA ligase A)
- Gcdh (glutaryl-CoA dehydrogenase)
- Mpc2 (mitochondrial pyruvate carrier 2)
- Mmut (methylmalonyl-CoA mutase)
- Acss2
- Dlat (dihydrolipoamide S-acetyltransferase)
- Pdhx (pyruvate dehydrogenase complex, component X)
- Dld (dihydrolipoamide dehydrogenase)
- Mcee (methylmalonyl CoA epimerase)
- Elovl6 (ELOVL fatty acid elongase 6)
- Acaca (acetyl-CoA carboxylase alpha)
- Acsl1

GO term: acyl-CoA biosynthetic process
The chemical reactions and pathways resulting in the formation of acyl-CoA, any derivative of coenzyme A in which the sulfhydryl group is in thiolester linkage with an acyl group.
Identifier: GO:0071616
Synonyms: acyl-CoA anabolism; acyl-CoA biosynthesis; acyl-CoA formation; acyl-CoA synthesis
Parent terms: is a acyl-CoA metabolic process; is a sulfur compound biosynthetic process; is a purine-containing compound biosynthetic process; is a nucleoside phosphate biosynthetic process
Child terms with annotated genes: acetyl-CoA biosynthetic process (16); fatty-acyl-CoA biosynthetic process (12); succinyl-CoA biosynthetic process (6); malonyl-CoA biosynthetic process (3)
